# Brugada syndrome 1

Organism: Drosophila melanogaster
Source: Alliance of Genome Resources disease annotations
Evidence codes: IEA electronic annotation

A Brugada syndrome that has material basis in heterozygous mutation in the SCN5A gene on chromosome 3p22.

Associated genes (1):
- para (paralytic): implicated via orthology, IEA based on SCN5A (Hsa), Scn5a (Mmu)

Identifier: DOID:0110218
Synonyms: BRGDA1; right bundle branch block, St segment elevation, and sudden death syndrome
Parent terms: is a Brugada syndrome; is a autosomal dominant disease
